Organism: Candida parapsilosis CDC317
Source: Gene Ontology annotations
Aspect: biological process
Evidence codes: IEA electronic annotation

Genes annotated directly (2):
- CPAR2_400650 (exosome non-catalytic core subunit): acts upstream of or within, IEA
- CPAR2_700760 (exosome catalytic subunit): acts upstream of or within, IEA

Further genes annotated to more specific terms (3):
- CPAR2_406030 (uncharacterized protein)
- PAP1 (polynucleotide adenylyltransferase)
- RRP6 (exosome nuclease subunit)

GO term: nuclear RNA surveillance
A process that identifies and degrades defective or aberrant RNAs within the nucleus.
Identifier: GO:0071027
Synonyms: nuclear aberrant RNA catabolic process; nuclear RNA quality control
Parent terms: is a RNA surveillance
Child terms with annotated genes: nuclear mRNA surveillance (5); nuclear polyadenylation-dependent ncRNA catabolic process (1)
